Set: Natural Killer T (NKT) cell:Kidney
Species: Homo sapiens
Database: Enrichr library CellMarker Augmented 2021
Set type: marker genes of a cell type
Resource: http://biocc.hrbmu.edu.cn/CellMarker/

Genes (10):
- TRGC2 (T cell receptor gamma constant 2)
- CD3D (CD3 delta subunit of T-cell receptor complex)
- IL7R (interleukin 7 receptor)
- FCGR3A (Fc gamma receptor IIIa)
- CD8A (CD8 subunit alpha)
- KLRD1 (killer cell lectin like receptor D1)
- TRA (T cell receptor alpha locus)
- CD3E (CD3 epsilon subunit of T-cell receptor complex)
- PRF1 (perforin 1)
- GNLY (granulysin)
